microRNA set: GUAUGCC
Species: Rattus norvegicus
Database: miEAA, miRBase Seed family mature

microRNAs (1):
rno-miR-675-3p
